Organism: Gallus gallus
Source: miEAA, miRBase Chromosomes mature

microRNAs (1):
- gga-miR-1697

microRNA set: AADN04010454.1
